# actin filament binding

Organism: Sus scrofa
Source: Gene Ontology annotations
Aspect: molecular function
Evidence codes: IBA biological aspect of ancestor; IC inferred by curator; IDA direct assay; IEA electronic annotation; ISS sequence or structural similarity

Binding to an actin filament, also known as F-actin, a helical filamentous polymer of globular G-actin subunits.

Genes annotated directly (12):
- MYO6 (myosin VI): enables, IDA PMID:10519557; IC PMID:12857860; IEA
- AIF1 (allograft inflammatory factor 1): enables, IBA; ISS
- ACTR2 (actin related protein 2): contributes to, IBA
- TPM4 (tropomyosin 4): enables, ISS; IBA
- ACTR3 (actin related protein 3): contributes to, IBA
- VIL1 (villin 1): enables, IEA; IBA; ISS
- CFL2 (cofilin 2): enables, ISS; IBA
- ARPC1B (actin related protein 2/3 complex subunit 1B): contributes to, IEA
- ARPC2 (actin related protein 2/3 complex subunit 2): contributes to, IEA | enables, IBA
- TPM1 (tropomyosin 1): enables, ISS; IBA
- CFL1 (cofilin 1): enables, IDA PMID:9078368; IBA
- ARPC5 (actin related protein 2/3 complex subunit 5): contributes to, IEA

Genes annotated directly: enables, IEA; IBA (32):
- A0A5G2QNQ2
- A0A8W4FFN5
- AVIL (advillin)
- CAPG (capping actin protein, gelsolin like)
- CTNNA1 (catenin alpha 1)
- CTNNA3 (catenin alpha 3)
- ERMN (ermin)
- FLII (FLII actin remodeling protein)
- FSCN2 (fascin actin-bundling protein 2, retinal)
- GSN (gelsolin)
- LCP1 (lymphocyte cytosolic protein 1)
- MYH1 (myosin, heavy chain 1, skeletal muscle, adult)
- MYH11 (myosin heavy chain 11)
- MYH13 (myosin heavy chain 13)
- MYH2 (myosin, heavy chain 2, skeletal muscle, adult)
- MYH3 (myosin heavy chain 3)
- MYH4 (myosin, heavy chain 4, skeletal muscle)
- MYH7 (myosin heavy chain 7)
- MYH7B (myosin heavy chain 7B)
- MYH8 (myosin heavy chain 8)
- MYH9 (myosin heavy chain 9)
- NEB (nebulin)
- NEBL (nebulette)
- NRAP (nebulin related anchoring protein)
- PLS1 (plastin 1)
- PLS3 (plastin 3)
- SCIN (scinderin)
- SHROOM1 (shroom family member 1)
- SHROOM2 (shroom family member 2)
- SHROOM4 (shroom family member 4)
- SVIL (supervillin)
- VILL (villin like)

Genes annotated directly: enables, IBA (59):
- HCLS1 (hematopoietic cell-specific Lyn substrate 1)
- MICAL1 (microtubule associated monooxygenase, calponin and LIM domain containing 1)
- MARCKSL1 (MARCKS like 1)
- IQGAP1 (IQ motif containing GTPase activating protein 1)
- EHBP1 (EH domain binding protein 1)
- COTL1 (coactosin like F-actin binding protein 1)
- A0A286ZN10
- A0A8W4FE76
- SPTA1 (spectrin alpha, erythrocytic 1)
- TPM2 (tropomyosin 2)
- DSTN (destrin, actin depolymerizing factor)
- A0A5G2QZ41
- FMNL3 (formin like 3)
- ACTN2 (actinin alpha 2)
- CNN2 (calponin 2)
- CORO1C (coronin 1C)
- MYO9B (myosin IXB)
- CTTN (cortactin)
- CAPZA1 (capping actin protein of muscle Z-line subunit alpha 1)
- MYO16 (myosin XVI)
- ABLIM1 (actin binding LIM protein 1)
- ADD1 (adducin 1)
- EHBP1L1 (EH domain binding protein 1 like 1)
- SAMD14 (sterile alpha motif domain containing 14)
- GAS2L3 (growth arrest specific 2 like 3)
- GAS2L1 (growth arrest specific 2 like 1)
- CORO2B (coronin 2B)
- GAS2 (growth arrest specific 2)
- MYO18B (myosin XVIIIB)
- DMTN (dematin actin binding protein)
- TPM3 (tropomyosin 3)
- SPTAN1 (spectrin alpha, non-erythrocytic 1)
- A0A287BRC5
- CNN1 (calponin 1)
- CORO6 (coronin 6)
- RSL1D1 (ribosomal L1 domain containing 1)
- PPP1R9B (protein phosphatase 1 regulatory subunit 9B)
- TAGLN3 (transgelin 3)
- IQGAP3 (IQ motif containing GTPase activating protein 3)
- FHOD1 (formin homology 2 domain containing 1)
- SPTBN1 (spectrin beta, non-erythrocytic 1)
- SPTBN4 (spectrin beta, non-erythrocytic 4)
- FMNL2 (formin like 2)
- TWF2 (twinfilin actin binding protein 2)
- MYO9A (myosin IXA)
- MYO10 (myosin X)
- ABITRAM (actin binding transcription modulator)
- ABLIM3 (actin binding LIM protein family member 3)
- CAPZA2 (capping actin protein of muscle Z-line subunit alpha 2)
- CAPZA3 (capping actin protein of muscle Z-line subunit alpha 3)
- CLMN (calmin)
- MICALL1 (MICAL like 1)
- SPTBN2 (spectrin beta, non-erythrocytic 2)
- MPRIP (myosin phosphatase Rho interacting protein)
- CORO2A (coronin 2A)
- CNN3 (calponin 3)
- TRIOBP (TRIO and F-actin binding protein)
- GAS2L2 (growth arrest specific 2 like 2)
- TAGLN2 (transgelin 2)

Genes annotated directly: enables, IBA; IEA (22):
ACTN3, ADD2, CORO1A, DBNL, ESPNL, HIP1, HIP1R, IQGAP2, ITPRID2, KPTN, LIMA1, MARCKS, MICALL2, MYO18A, POF1B, RCSD1, SPTB, SPTBN5, SYNE3, TMEM201, TULP1, XIRP2

Genes annotated directly: enables, IEA (41):
CD2AP A0A8W4FI74 ABL1 FSCN3 GJB6 FLNB PKNOX2 AMOTL2 ARHGAP27 LOC100736765 TNNI3 LASP1 LUZP1 TNNC1 FLNA PANX1 MYH14 TLN1 MYO1B MYL4 KBTBD13 EZR FERMT2 MYO1A CTNNA2
MISP F1SNX3 A0A287AMU3 MAP1S MYH15 CDK5R1 EFHD2 FERMT1 FSCN1 VCL BIN1 AIF1L FLNC TLN2 MYO1E MYO7A

Identifier: GO:0051015
Synonyms: F-actin binding
Parent terms: is a actin binding; is a protein-containing complex binding
